Organism: Homo sapiens
Source: TargetScan Human 7.2
Method: predicted from conserved seed matches in 3' UTRs; 8mer sites are usually the strongest, then 7mer-m8 and 7mer-A1

Predicted targets whose best site is 7mer-a1 (155):
ADAM10 ADAT2 ADCY5 AFF3 AFF4 AHSA2P ANKS1A ANP32B ARID4A ATG9A ATOH1 ATXN7L1 BCL2 BNC2 C3orf70 CACNA2D1 CALN1 CAMSAP1 CAPN5 CBFB CCDC88A CCND1 CDC25A CPEB2 CREBRF
CSMD1 CTDSPL CTNND1 CTRC CTTNBP2NL DAB2IP DBNL DCAF11 DSEL EEA1 ENSG00000259171 ERN1 ERP44 EVX2 FAM133A FAM81A FAT3 FNDC3B FOXN2 FOXN3 FOXP2 G3BP1 GABBR2 GLRA3 GNAI2
GNAQ GPR22 GRHL2 HECW2 HMGB1 HNF4G HOOK3 IGFBP3 INHBB ITGB8 JADE2 JMJD1C KCNH7 KLF7 LGI1 LHX2 LINC02694 LMNB2 LYPLAL1 LYSET MAGT1 MARCHF8 MCFD2 MCTP1 MPPED2
NDC1 NEDD4L NEK9 NMT2 NPNT ONECUT2 OXSR1 PAG1 PAN3 PAOX PARP8 PDCD4 PDE3A PDE7A PDK3 PDSS1 PGF PGRMC2 PHF19 PITPNM2 PLCG1 POU3F3 PPP3R1 PPP6C PRKACB
PRKD1 PRPF38B PTCHD1 QNG1 RAB21 RARB RDH11 RELN RGS7BP RIMS3 RNF34 RNF44 ROCK1 RRAGD RTF1 RWDD1 SCN1A SEC16A SHE SHOC2 SLC12A2 SLC27A4 SLC4A5 SNAP25 SNX30
SOCS4 SPCS2 SPTBN2 SRR SURF4 SVIP TAF4B TFCP2L1 THTPA TM9SF3 TNKS TOX TP73 TRARG1 TRPM3 TSLIG2 TSPAN14 UBE2G1 UNC13C UQCC6 USP24 VPS37A VTI1B WDR37 WTAP
YTHDC1 YY1 ZC3H4 ZNF275 ZNF579

Predicted targets whose best site is 7mer-m8 (271):
CTNND2, ACOT11, EVI5L, SPRY1, PPP4R1L, ANK2, CHST12, ARSJ, BCL9L, PGAP4, CALCR, SVOP, POU2F1, HDAC1, NAA50, GHDC, CREB3L1, LMAN2L, RIC8B, ACTR1A, PEG10, RALY, APH1A, VPS4A, SRPRA,
AGTRAP, B4GALT2, TBC1D30, MYADM, GRID1, RRAGC, CDKN1C, AL117190.3, CDK6, CDC37, DAAM1, PTPRM, PCDH1, HNF4A, SUPT6H, RET, SOX4, PTPN4, TFDP2, RHOV, FOXP1, TMOD2, CASTOR3P, ACSL1, ORAI3,
JPH3, ADIPOR2, FKBP1B, ASPHD2, KREMEN1, MAP4K4, ADK, PKIA, MAZ, SBK1, SIX3, LONRF3, ARMC7, CASTOR2, NOTCH1, ADD2, MLLT1, MYOCD, ACVRL1, NR4A2, RORA, ATMIN, GPR12, PTPRD, OTUD3,
FOXG1, LRRC55, MIGA2, CNOT6L, RASGRP4, FAT2, GATAD2B, KCNQ3, CACNB1, ZNF207, SEMA4B, FOXJ2, MTCL1, MRPL52, KDM7A, MINAR1, PDGFRA, RALGPS2, RNF213, CELF3, RNF152, HCFC2, CES4A, MFSD6, TCF12,
RAE1, MCIDAS, IKZF1, CRTC1, ATXN7L3B, SP2, GABRB1, CYB561D1, MTMR9, ZNF282, NEUROD2, CTDSP2, ARID4B, RAB43, PSD3, PEX5L, NAPEPLD, ITSN1, RAB11FIP4, CNOT6, USF1, ZNF593, MBD6, LHX9, TRIM13,
MAP1A, EHD4, CFAP418, LRRC7, XYLT1, UNC45A, CACNA2D2, MSANTD3-TMEFF1, SDK2, CD47, SLC2A4RG, TMEM134, NOTCH2, AGAP2, NDST1, THRA, METAP1, PLOD1, TMEM109, GORASP2, RAB4A, FRMD4A, ARPC4-TTLL3, PDE4B, ANK3,
TRAFD1, PGAP2, GRAP2, WNT1, TANGO2, DAGLA, ESRRA, GAB1, INPP5K, GIGYF1, ADGRL1, RSPO4, COL12A1, AMER1, ADAM22, SLC44A2, GSG1, B3GAT1, POFUT1, MYO18A, SIDT2, SATB1, NETO1, HK1, IPO11,
LZTS3, GLCE, C22orf23, SYT9, RANBP10, CHD1, MAPT, HYCC2, KIAA0753, THSD4, SYVN1, WASF1, STAC2, TMEM184B, IQGAP3, TRIM44, MYH9, ATXN7L3, SLC6A17, CNTD1, LCMT2, ELMOD1, GPR85, DMAC2L, ZC3H12B,
MYRIP, GPC6, PEAK1, SLC8A1, SZRD1, PPP1R10, ADGRG2, ALCAM, UCK2, INO80, NFE2L1, WSCD2, TBC1D13, AP1B1, TSPAN18, BAZ2A, PURB, STK38L, ADAM11, MRAS, C3orf62, ST8SIA3, DNAH10OS, DCAF7, VCL,
SHISA7, SLC2A13, DLL1, NRN1, ZNF423, ZIC5, RAP1GAP, COPS7B, FRK, TMCC3, TNPO3, MIDEAS, SEPTIN3, ZER1, CAPN6, GPR158, SMIM30, PIP4P2, DCP1A, SDHC, ISY1-RAB43, VWA5B2, AHCYL2, FNDC8, SIPA1,
KMT2D, JAG1, GK5, PROX1, DGKH, TGFBRAP1, TMEFF1, GDAP1L1, SLC23A3, TMEM97, UHRF2, TBC1D25, FBXO41, GRIN2B, RPS6KA4, CNTNAP1, PARD6B, PPP4R2, MET, KLC2, ARHGAP1

Predicted targets whose best site is 8mer (328):
AAGAB, ABR, ABRAXAS2, ABTB3, ACBD3, ACSL4, ACVR2B, ADO, AGO4, AIDA, ALDOA, AMER2, ANKRD52, AP3S2, AREG, ARHGAP19-SLIT1, ARHGAP26, ARHGAP36, ARHGAP44, ARPIN-AP3S2, ARPP19, ASB1, ASIC2, ATG4B, ATP1A2,
ATXN7, AXL, BCL11B, BCL2L13, BMP3, BMP8B, BRINP1, BRPF3, C1QL3, C2CD4A, C6orf120, CA7, CACNA1E, CACNB3, CACNG2, CADM4, CAMK4, CASP2, CBFA2T3, CCDC85A, CCNE2, CDH4, CDIP1, CDS2, CERS4,
CERS6, CHMP7, CLCN3, CLOCK, CNTN2, CNTNAP2, CORO1C, CPD, CPLX2, CR2, CREB5, CRHR1, CSF1R, CSNK1G1, CUEDC1, DCX, DDX17, DGKI, DGKZ, DHRS13, DIPK2A, DIXDC1, DMWD, DNAJB1, DNAJC16,
DNAJC24, DOCK3, DOK6, DORIP1, DPYSL4, DRC7, E2F3, E2F5, ELL2, EMC3, EML5, EMX1, EPN2, ERC1, ERGIC1, ESYT3, F2RL2, FAM117B, FAM131B, FAM167A, FAM76A, FAT4, FBXO10, FBXO30, FGD6,
FKBP9, FLOT2, FOSB, FOSL1, FRMD5, FUT8, FUT9, FXYD2, G6PC3, GABRA3, GALNT10, GALNT7, GAS1, GCH1, GFRA1, GMFB, GMNC, GNAO1, GOLPH3L, GPR26, GPX8, GREM2, GRHPR, GRM7, HCN3,
HNRNPA1, HOXA13, HPX, HS2ST1, HSBP1, HSPA1B, HTR2C, IGSF1, IL6R, INA, IRF2BP2, JCAD, KCND3, KCNK3, KCNN3, KCTD16, KIAA1210, KIAA1217, KITLG, KLF4, KLHDC8A, LDHA, LEF1, LGR4, LIMD2,
LIN28A, LIN54, LMAN1, LMBR1L, LMTK3, LOXL3, LPAR2, LRRC40, LRRTM2, MAP2K1, MAP3K7CL, MDM4, MGAT4A, MGAT5B, MLEC, MLLT3, MMAB, MON2, MPP2, MRPL3, MSL2, MTA2, MTUS1, MYCN, NABP1,
NAV1, NAV3, NCEH1, NCOA1, NECTIN1, NOS1AP, NRIP3, NRXN2, NSD1, NUMBL, ORMDL3, OSGIN2, OTUD7A, PACS1, PALLD, PARP15, PAX5, PCNX1, PDE7B, PDXK, PEA15, PER2, PGM1, PHF24, PIP5K1A,
PITPNC1, PKP4, PLA2G15, PLAG1, PLEKHH2, PNOC, PODXL, POFUT4, POGZ, POLR3H, POMGNT1, PPARGC1B, PPFIA1, PPM1A, PPM1L, PPP1R11, PPP1R16B, PPP2R3A, PREB, PRRG3, RALGDS, RALGPS1, RAP1GDS1, RBCK1, RCAN1,
RFX3, RGMB, RGS17, RPS6KL1, RRAS, RTN4RL1, RTTN, SAMD12, SAR1A, SATB2, SCML2, SCN2B, SEH1L, SEMA4C, SEMA4F, SEMA5B, SERPINE1, SERPINF2, SGPP1, SGSM2, SGTA, SHANK3, SHKBP1, SIDT1, SLC25A27,
SLC30A3, SLC38A12, SLC4A7, SLC5A3, SLC6A1, SLC7A2, SLC7A6, SLCO3A1, SMAD4, SMIM15, SMTNL2, SNAP29, SNTB2, SNX12, SNX15, SPEN, SPOUT1, SPRED1, SPRN, SPRY3, STRN3, STX17, STX1A, SYNJ1, SYT1,
TAF5, TANC2, TASOR, TBCK, TBL1XR1, TENT5A, TGIF2, THAP1, TM7SF3, TMED8, TMEM126B, TMEM164, TMEM200B, TMEM216, TMEM25, TMEM250, TMEM255A, TMEM52B, TMUB2, TNRC18, TNRC6B, TOB2, TOM1, TPD52, TRANK1,
TRIM41, TRIM67, TSN, TTC19, TTPAL, UBN2, UBP1, USP31, VAMP2, VAT1, VPS37B, WAC, WDR91, WHAMM, XPO5, ZBTB20, ZBTB46, ZCCHC17, ZDHHC16, ZDHHC17, ZDHHC23, ZFHX4, ZMYM4, ZNF281, ZNF304,
ZNF641, ZNF644, ZSCAN29

microRNA family: miR-34-5p/449-5p
